Set: Gastroschisis
Species: Homo sapiens
Database: Enrichr library Rare Diseases AutoRIF Gene Lists
Set type: genes associated with a disease
Resource: https://amp.pharm.mssm.edu/geneshot/

Genes (122):
- CD79A (CD79a molecule)
- PIP (prolactin induced protein)
- ADRB2 (adrenoceptor beta 2)
- DBP (D-box binding PAR bZIP transcription factor)
- ICAM5 (intercellular adhesion molecule 5)
- NUCLEOLIN (nucleolin multifunctional protein)
- CAPS (calcyphosine)
- SRI (sorcin)
- SULT1E1 (sulfotransferase family 1E member 1)
- GSS (glutathione synthetase)
- F2 (coagulation factor II, thrombin)
- HP (haptoglobin)
- BAX (BCL2 associated X, apoptosis regulator)
- RELA (RELA proto-oncogene, NF-kB subunit)
- AEBP1 (AE binding protein 1)
- OTC (ornithine transcarbamylase)
- COL4A1 (collagen type IV alpha 1 chain)
- BMP2 (bone morphogenetic protein 2)
- TEF (TEF transcription factor, PAR bZIP family member)
- GAPDH (glyceraldehyde-3-phosphate dehydrogenase)
- NAT2 (N-acetyltransferase 2)
- KIN (Kin17 DNA and RNA binding protein)
- UBC (ubiquitin C)
- ACR (acrosin)
- CIT (citron rho-interacting serine/threonine kinase)
- DHCR7 (7-dehydrocholesterol reductase)
- AXIN1 (axin 1)
- CIC (capicua transcriptional repressor)
- EFS (embryonal Fyn-associated substrate)
- PGP (phosphoglycolate phosphatase)
- OMP (olfactory marker protein)
- COL4A5 (collagen type IV alpha 5 chain)
- GSR (glutathione-disulfide reductase)
- SULT1A1 (sulfotransferase family 1A member 1)
- MSN (moesin)
- EHF (ETS homologous factor)
- TNF (tumor necrosis factor)
- INS (insulin)
- CD19 (CD19 molecule)
- NPPA (natriuretic peptide A)
- ICAM4 (intercellular adhesion molecule 4 (Landsteiner-Wiener blood group))
- MOK (MOK protein kinase)
- POLK (DNA polymerase kappa)
- CDH19 (cadherin 19)
- TEC (tec protein tyrosine kinase)
- PAM (peptidylglycine alpha-amidating monooxygenase)
- F5 (coagulation factor V)
- COL4A2 (collagen type IV alpha 2 chain)
- SCRIB (scribble planar cell polarity protein)
- ECD (ecdysoneless cell cycle regulator)
- FOS (Fos proto-oncogene, AP-1 transcription factor subunit)
- ADD1 (adducin 1)
- GSTP1 (glutathione S-transferase pi 1)
- GRP (gastrin releasing peptide)
- NOD2 (nucleotide binding oligomerization domain containing 2)
- ICAM1 (intercellular adhesion molecule 1)
- GFAP (glial fibrillary acidic protein)
- MSC (musculin)
- APC (APC regulator of Wnt signaling pathway)
- ANG (angiogenin)
- HPN (hepsin)
- SMS (spermine synthase)
- SRM (spermidine synthase)
- CD4 (CD4 molecule)
- ABCA1 (ATP binding cassette subfamily A member 1)
- KLF5 (KLF transcription factor 5)
- PTGS1 (prostaglandin-endoperoxide synthase 1)
- ATR (ATR checkpoint kinase)
- RHO (rhodopsin)
- TKT (transketolase)
- DOLK (dolichol kinase)
- MIA (MIA SH3 domain containing)
- TUB (TUB bipartite transcription factor)
- TGFB3 (transforming growth factor beta 3)
- HOXB5 (homeobox B5)
- SULT2A1 (sulfotransferase family 2A member 1)
- CYP1A1 (cytochrome P450 family 1 subfamily A member 1)
- PDF (peptide deformylase, mitochondrial)
- POR (cytochrome p450 oxidoreductase)
- FAS (Fas cell surface death receptor)
- CCL11 (C-C motif chemokine ligand 11)
- CRP (C-reactive protein)
- SELL (selectin L)
- GNB3 (G protein subunit beta 3)
- MTHFR (methylenetetrahydrofolate reductase)
- EDNRB (endothelin receptor type B)
- AHR (aryl hydrocarbon receptor)
- BAD (BCL2 associated agonist of cell death)
- IVD (isovaleryl-CoA dehydrogenase)
- BCR (BCR activator of RhoGEF and GTPase)
- SACS (sacsin molecular chaperone)
- SULT1A3 (sulfotransferase family 1A member 3)
- MVP (major vault protein)
- IGFBP3 (insulin like growth factor binding protein 3)
- AGA (aspartylglucosaminidase)
- PAH (phenylalanine hydroxylase)
- POMC (proopiomelanocortin)
- PTGS2 (prostaglandin-endoperoxide synthase 2)
- F10 (coagulation factor X)
- PCNA (proliferating cell nuclear antigen)
- CYP1A2 (cytochrome P450 family 1 subfamily A member 2)
- ASL (argininosuccinate lyase)
- ACE (angiotensin I converting enzyme)
- ERAS (ES cell expressed Ras)
- FGR (FGR proto-oncogene, Src family tyrosine kinase)
- BTD (biotinidase)
- TF (transferrin)
- TDH (L-threonine dehydrogenase (pseudogene))
- NNAT (neuronatin)
- FLT1 (fms related receptor tyrosine kinase 1)
- BMP1 (bone morphogenetic protein 1)
- KY (kyphoscoliosis peptidase)
- GSC (goosecoid homeobox)
- NOS2 (nitric oxide synthase 2)
- F7 (coagulation factor VII)
- CALCA (calcitonin related polypeptide alpha)
- EGF (epidermal growth factor)
- NPS (neuropeptide S)
- NAT1 (N-acetyltransferase 1)
- NOS3 (nitric oxide synthase 3)
- AFP (alpha fetoprotein)
- KIT (KIT proto-oncogene, receptor tyrosine kinase)
